Organism: Homo sapiens
Source: miEAA, miRTarBase mature

microRNAs (4):
hsa-miR-15a-5p, hsa-miR-34b-3p, hsa-miR-5187-5p, hsa-miR-576-5p

microRNA set: ASNSD1
